Set: ST13
Organism: Homo sapiens
Source: Harmonizome dataset MSigDB Cancer Gene Co-expression Modules
Set type: co-expressed gene
Association: gene-gene associations by co-expression of genes across collections of microarray samples
Measurement: gene expression by microarray or RNA-seq
suppression of tumorigenicity 13 (colon carcinoma) (Hsp70 interacting protein). The protein encoded by this gene is an adaptor protein that mediates the association of the heat shock proteins HSP70 and HSP90. This protein has been shown to be involved in the assembly process of glucocorticoid receptor, which requires the assistance of multiple molecular chaperones. The expression of this gene is reported to be downregulated in colorectal carcinoma tissue suggesting that it is a candidate tumor suppressor gene. Alternative splicing results in multiple transcript variants encoding different isoforms. [provided by RefSeq, Jun 2013] (NCBI Entrez Gene Database, 6767)
Link: http://www.broadinstitute.org/gsea/msigdb/cards/GNF2_ST13

Genes (64):
RPL7A, SNRPD3, RPL4, RPL31, RPS12, UXT, DDX50, RPSA, EIF4B, RPS4X, EIF3D, RPL10A, RPL12, RPL7, NOL7, HNRNPA1, RPL24, RPL23, NPM1, RPL5, RPL36A, RPS23, CNOT7, RPL37, RPL14,
RPS7, RPS24, RPL27, RTRAF, EIF3H, BTF3, RPL3, RBMX, RPL17, RACK1, ST13, EIF3E, RPL32, RPL9, BRD8, RPS3, RPL35A, RPL15, EIF3L, RPL19, RPL38, RPL6, RPL8, SNRPD2, RPS13,
SNRPE, RPL22, LSM7, PWP1, FBL, EEF1G, RPS6, RPS3A, SRSF3, EEF1B2, RPS17, NSA2, RPS20, NACA
